Organism: Homo sapiens
Source: Enrichr library COVID-19 Related Gene Sets 2021
Set type: gene sets from coronavirus studies: infection signatures, host interactors and screen hits
Resource: https://maayanlab.cloud/covid19/

Genes (387):
SNAP91, GAS7, DONSON, FAAP100, KEL, MAPT, PEX5, MYLIP, TMEM42, DOT1L, PRRG1, ZBTB7B, SZT2, KCTD10, RIN1, GPATCH2, ARID2, NCOA7, CD101, TRAK2, KDM3A, CXCR5, CCDC88A, ATOSB, UBR1,
ATP13A1, TFDP2, PINK1, GPR155, HNMT, TAGAP, RHBDF2, RALGPS1, B4GALNT3, RUNDC3A, MRC1, CALR3, TRIM36, KLHL7, TLR1, LIMK1, VPS18, FIZ1, CRYL1, RAB30, OSGEP, WNT5B, DDX46, STK11IP, SOX6,
BNIP3L, GNA15, ELL3, SEMA4B, MTMR12, HNF1A, OSCAR, CROCC, NT5DC1, PDGFB, RPS6KA5, MT-ND4, RSRP1, TCF4, TGDS, E2F2, ZNF22, UTP15, SKI, UBP1, NISCH, RNF227, KIF13B, MFNG, IRAK1,
TFEC, SUCO, CAPRIN2, SIPA1L2, OLIG2, STX2, HHEX, SLC36A4, LCP2, XPO7, ENDOV, FRZB, KLF2, NGLY1, ZAN, WDR55, DCST1, APLP2, CDAN1, CIC, ANKS3, ARL5A, PLXND1, WSCD1, ZFP14,
KLHL13, SOX5, EFHC1, SLCO3A1, C2CD2L, MBLAC2, UBXN2B, CDYL2, CA2, PLEKHA4, DPY19L1, NHLRC3, ENOX2, PPFIA4, SBF1, SPTA1, SLC27A4, VCF2, TCERG1, STOM, HIC2, ACKR4, COMMD8, RAB29, SLC14A1,
SLC4A1, HIP1R, ALAS2, CX3CR1, FAM131A, NCOA4, SLC38A2, MS4A1, ZNF219, WDR3, EHD4, RUBCN, ELP3, FRMD5, TNFRSF13C, TM9SF1, MARF1, INTS6L, ATG9A, ADRB2, PGPEP1, VIPR2, NCLN, GAPVD1, SLAMF6,
EIF4EBP2, PCNT, B3GLCT, EVI5, SERPINF1, RGS18, SERPINB8, CLCN2, RILPL1, PRELID2, BLNK, DENND6A, KLHL5, TBCE, TBCEL, MTO1, MYO1C, RANBP6, RAB32, UBR5, IL4I1, CRTC3, EXOC4, SLC30A3, PIK3CD,
CAT, NCKAP1L, SLC8B1, ATG4C, PTPRO, LUC7L2, EPN1, PRKCB, IKZF2, CD40, ZNF365, ZSWIM6, LRRC61, TCTN1, NCOR1, AKNA, GOLGA1, PROSER2, LPL, PLPP5, PET117, EIF2AK1, ABCC6, IPMK, GRK1,
SLC15A4, NRIP1, NRROS, INPPL1, SNCA, SLC16A10, ALDH1A2, TRUB1, NOSTRIN, CD79B, LRRC47, RALGPS2, RSBN1, MYADM, SH2B3, SAV1, MITF, SVIP, OPA3, CLIP2, CTR9, MADD, LIMD1, UGP2, LHFPL2,
MT-ND4L, RHOBTB2, NAPEPLD, COPG2, TFB2M, QSOX2, TMEM67, PLCG2, USP50, C1QL3, USP6NL, TUBE1, PRKD3, PAN3, MT-ND6, TCP11L2, KLHL14, CENPU, DEAF1, EIF2AK4, HSF2BP, RAB3IL1, SAP25, IL12A, RAPGEF2,
NIFK, MT-ND5, LENG8, RCBTB2, KIF27, XKRX, LIPA, RB1, CALCOCO1, POU2F2, DHRS11, S1PR1, PADI2, RNF10, RASD1, MTOR, ERMAP, SPRTN, CA1, IGSF10, FCHO2, CCR1, RETREG2, TM6SF1, CCSAP,
TNFRSF13B, SPEN, GOLT1A, SOCS4, CD37, TESK1, GPR146, RARG, POGLUT1, RPTOR, WNK2, AQP1, EMC10, GNS, NOP9, PLEC, CCR3, FIG4, PYGO2, PPT2, SLC6A12, RORC, CDKL1, SH3TC2, MALT1,
CNRIP1, ACSM4, ASAH2, PHYHIP, ADD3, NEK9, CEBPA, TET2, TBC1D14, CCDC136, RIPK3, DAAM1, FECH, TRPM4, RPS6KA4, GORASP1, EIF2AK3, MSRB2, TMOD1, MAZ, FAT3, UBE2O, FLOT2, INPP5F, NRDE2,
SPIRE1, RFX2, PEX11B, VIPR1, MTMR9, AMDHD1, DIDO1, TMEM236, DUSP7, RNF41, HDAC5, MPEG1, KLF3, NR1I3, COX15, DIP2B, MKRN1, ZEB2, FAM117A, CDR2, GOLGB1, TPPP3, BPGM, SLC25A37, SERINC5,
STEAP3, SYNE1, NPAT, TTC38, ADORA3, TEAD2, RASA4, LYSMD3, GNAO1, WASHC1, KDM8, ACP5, VAV2, HACD4, PRDX3, MAST3, CALCRL, SPATA2, MEF2B, KMT2A, CD72, DGAT2L6, ARFIP1, IFT52, NPHP4,
EMILIN2, KLHL12, PTCH2, CTU1, GEMIN5, HDGFL3, PLD4, ADAM15, KCTD12, GK, SLC25A27, PIK3R6

Set: Top 500 down genes for SARS-CoV-2 infection in Mesocricetus auratus hamster blood Day 5 from GSE162208
Study: GSE162208
